outward rectifier potassium channel activity
Candida albicans SC5314, Gene Ontology annotations

Enables the transmembrane transfer of a potassium ion by an outwardly-rectifying voltage-gated channel. An outwardly rectifying current-voltage relation is one where at any given driving force the outward flow of K+ ions exceeds the inward flow for the opposite driving force.

Identifier: GO:0015271
Parent terms: is a voltage-gated potassium channel activity
Aspect: molecular function
Evidence codes: IBA biological aspect of ancestor

Genes annotated directly (1):
- TOK1 (Tok1p): enables, IBA
